Organism: Mus musculus (genes given as human orthologs)
Source: Harmonizome dataset Allen Brain Atlas Adult Mouse Brain Tissue Gene Expression Profiles
Set type: tissue
Association: gene-tissue associations by differential expression of gene across tissues
Measurement: gene expression by in situ hybridization

High expression (364):
SIGLEC9, PUS7, APH1A, EIF4ENIF1, TACR2, HAL, MYO1A, ALMS1, SYCP3, KARS1, LYSMD1, RGSL1, RBIS, ATP4B, RAB32, P2RX3, BTBD6, CPLANE2, CDKN2D, ZNF559-ZNF177, METTL24, UNC93A, ADAM9, RNF208, HAPLN1,
GNE, ZNF511, DOK4, RBMS1, TWNK, TVP23A, PRXL2B, PIGX, ING1, AANAT, DRC3, CPLX1, SLC15A5, FAM169A, MRPL20, NFE2L2, PEX14, SCN9A, KRT28, EIF4B, FANCE, TRIM38, ITGAX, SLC4A8, DCUN1D4,
ECSCR, MOB3C, MS4A6A, NSUN5, SLC39A4, TRMT10A, TMPRSS5, SLC11A2, RTN3, MRPL58, WDTC1, NOD1, HSD17B7, HARS1, RAB2B, PTER, RHOV, ACRBP, ASB6, SAMD3, COPS9, LSM3, SLC2A6, DHRS7, MFSD6,
URB2, RRP12, SLC9D1, BCKDK, CAVIN1, ATIC, SRPRB, GHRH, E2F6, SETBP1, GHSR, CAPN1, OR13A1, TAS1R3, GALNT12, GLS, GPHA2, PPP2R2B, SCAND1, HIKESHI, PIP4P2, CATSPER2, BBS7, ACO2, METTL14,
PTGES3, DCAF15, GLB1L, HEBP2, DUSP28, DCN, ASIC5, UBE2V1, ST3GAL3, RPL35A, NOP9, CSNK2B, SMIM20, ATP6V1A, EIF2S3, KCNH2, ATP5IF1, VDAC3, SPINT4, REN, KLRG2, SELENOO, MARF1, SIT1, ADAMDEC1,
SPATA9, TIGD4, ZNF519, TM2D1, PIGZ, TMEM267, CYP2R1, LRRC14, BACC1, TSEN54, GFUS, DDT, SIAH3, NDUFB10, LSM4, RNF168, TXLNG, LRRIQ3, GPR157, PBRM1, RADX, WFIKKN1, DCDC1, ENGASE, WNT10B,
VEPH1, STPG3, KLHL24, PAQR3, SCARB1, ATMIN, NCCRP1, PAM16, MAP1LC3A, ARL6IP6, DYNLT2B, ZFP1, PARP16, MIEN1, SYNCRIP, FAM90A1, GSC, SCFD1, PNPO, ASPG, CHRM2, ZNF24, DNMT3A, UFC1, WDFY4,
MSH2, DIPK1A, ILRUN, TMEM147, FEZ2, PTH1R, TYW2, CDC34, INSRR, AGFG2, FASTK, BFSP1, CDK2AP1, DDX28, MPZ, PRELID3A, NCOA7, OCIAD1, HMGXB3, CYP2U1, MFSD8, ETV3, FMO3, REEP4, WDFY3,
SLC35B1, WDR89, UBE2N, SLC10A1, PLAAT5, NAA10, VTA1, COL13A1, SERPINA3, MCC, HEXIM1, MAP1B, PKD1L3, TERB2, SGCB, ANKRD35, FFAR4, VAC14, ARAP3, FGF20, IL18BP, CMTM2, MRPS21, CPNE1, IHH,
HMX1, GSTZ1, LIPI, COX5A, SI, MALL, TIMM21, HOXC6, VPS37A, PILRB, XKR9, ASTE1, NR2C2AP, COL14A1, PIK3CG, SUDS3, CISD3, SOX5, HLA-A, CCDC68, KIF26B, CDKL4, MYB, FSTL1, EHMT2,
SNURF, MARCHF2, ANGPTL6, PFN2, CFDP1, MICU3, RNF181, TMEM231, HECTD1, COMMD9, DTD1, VAMP5, RGS10, LRSAM1, TAT, IL12RB1, TCF19, FZD8, SZT2, DOCK8, MTRES1, CLN8, ACR, MRAP2, LIMK2,
CLCN6, TAS2R1, SLC24A1, IQCH, SLC9A8, WDR81, SVIP, MRPL39, DAD1, WNT2B, SYNRG, MPND, MUL1, NDUFB4, ZNF800, PCYOX1, RGS19, CABLES2, SACK1B, ZC3HAV1L, FGFR1, TIRAP, PAFAH1B1, HAUS1, METTL15,
MRPS22, GARIN2, KLF1, CDCP2, FBXO31, TK1, PAQR7, LIPE, COPS3, NEK3, PFDN1, FARSB, EXOSC1, BCAS3, TOPBP1, UTS2B, PCBP3, RBM3, ZNHIT1, CD151, SH3TC1, TEX26, CBY2, OSTF1, YJU2B,
BCL7B, TM9SF2, RARRES1, ADGRE1, SYK, NKRF, MTF1, NFX1, CMAS, PRKAB1, BLMH, ATP4A, ABCA7, AAMDC, SLC16A6, APOBEC4, ATP23, LIG1, APLP1, TTC9, GPR63, NOD2, MAP3K11, PSPN, CXCL10,
SLC5A6, ACTR1A, CUEDC2, MC4R, PGP, CEP164, PRSS41, MRPL12, CCL1, MOAP1, ANXA4, ZNF654, MBNL1, STAB2

Low expression (378):
C10orf53, PTK2, NSMCE4A, SAXO5, UGT2A2, SRPX2, DGKZ, CHAC2, LYG2, FBXL7, TAB2, CPXM2, ZNF334, RTL6, OXGR1, UGT2B17, HACL2, NCF2, MTMR4, KMT5B, ANKK1, DOCK5, RSPH14, MMP28, FXR2,
SVBP, FOXH1, RMI1, CNTROB, C9orf152, ZDHHC23, ALG3, CRIP3, RSBN1, RICTOR, DNASE1L3, IFRD2, MYNN, PAX3, PRDM9, ECT2, IDO2, RNASE12, SEMA4C, EGFL7, SLC23A1, TBC1D20, ILK, KATNAL1, MAN1A2,
TCEANC, TGS1, SLC39A1, PRSS33, TLL1, PDX1, TSPYL1, IFT38, C1QC, CTSC, SASH3, COCH, SQOR, CFB, NME7, RPE65, ELAPOR1, NR2F1, CXorf66, METTL8, TMEM245, MAST3, TTC8, EGFR, C1QA,
OR5J2, NIPAL2, LEFTY2, MFNG, ACOX1, CYP2C9, MPPED2, ZBTB33, ZNF717, AQP3, APOLD1, CCNJ, APIP, TMEM17, BANP, HOATZ, CCN5, HEPHL1, SLC25A35, UNC79, MMP10, MOV10, PPFIBP1, TMEM168, WLS,
SYNE2, NOX4, FNDC8, ARFGAP3, CHD3, LTBP1, CPSF7, TMEM82, RHOBTB2, POP1, OR9A2, KLK10, OR4B1, GPR3, SNAI1, TJP2, EXOSC10, API5, OR4D6, ANO1, SDCCAG8, SLC6A20, EEF1G, ZC3H10, MPV17L2,
IFITM5, SRSF7, AGBL5, NAA35, KIF16B, EIF4EBP1, RNF135, PSMG3, SULF2, LSR, ELMO2, MMP14, XRCC2, SNX24, TEX38, NOL4L, SOX18, CCNYL1, ANAPC16, SELL, KLRG1, APPL2, RPL11, UBQLNL, EFCAB5,
PTGER3, WDR38, CILK1, DPEP2, KDM5B, ESAM, VOPP1, EPB41L2, PDCD1, CLEC4M, FAM107A, SH3KBP1, SUCO, TOLLIP, POMGNT1, EPS8L2, SPATA2, GALM, MACROH2A1, STAT6, LRWD1, TUBGCP5, OCM, VPS37D, IFITM3,
ARAF, SPMAP1, GRAP, DNAJC4, SLC22A1, DGAT2, PGLYRP1, RP1L1, FAM47A, DDX3X, OR56A3, GUCY2C, GPX8, C5orf46, AMMECR1L, MYOG, RNF24, MYT1L, DPY19L3, SLC51B, CHRDL1, NUCKS1, CYYR1, GRK3, PCDHGC3,
CDH12, C7orf25, CHRNA9, CLDN18, GPR132, VPS52, PTPDC1, LYG1, CEMIP, USP2, GAMT, RLN1, MMP12, HMG20A, GPRC5C, PIP5K1A, CREG1, PPEF1, ITGB8, CCBE1, RIPK2, GKN1, WDR26, MYOD1, CLMN,
LRRC8B, ATF7IP, ZNF471, ARIH2, NDEL1, KCNK15, SENP2, ZNF267, FBXO4, SP3, NCBP3, AIRIM, INPP1, NFKBIL1, ZNF664, ANG, SRSF6, MND1, HSPG2, SYBU, BRMS1, NT5C2, VGLL2, PROCR, MS4A2,
FAM234B, SLC11A1, IL12A, DAPK2, CHMP6, PTPRN2, ABHD13, ADGRA1, ADNP2, EHD2, PTGIS, PNPLA1, ARID4A, BTBD7, ARHGEF5, SHISA2, ADGRD1, SIKE1, ASPN, CYP7B1, TAF3, ITGBL1, PIGL, APOF, LZIC,
PCK1, MADD, PCDHGA8, KAT2A, SNX15, BCAS1, SMOX, TEX9, KCNJ9, B3GAT1, QSOX2, TRAM1, SMARCC2, VMAC, MIS12, LIMS2, XPO1, CDK17, RBM45, GTF2A1, NADK2, LACC1, PRR14, IFT57, NYX,
C7, CTSA, MRPS17, OSBPL11, ZFP28, SLC1A2, TRIM55, SPCS1, GTPBP10, TBC1D13, UBP1, PTBP1, AP3D1, LANCL3, TOM1, CTC1, WHR1, UGT2A1, ZBTB11, WWTR1, COQ8A, ECRG4, UPP1, PLTP, ZNF648,
PPAT, PRND, SHANK2, DNAAF3, TAFA3, IL17RE, PKM, IQGAP2, LNX2, TFCP2L1, APH1B, ARG2, ARHGAP28, CNPY4, PIGN, CYBA, CLPS, PSD2, NHLH2, SPINK1, MRGPRX4, KLF15, RPGR, CA7, DYNLRB2,
AGXT, BBS9, DUSP23, TBC1D10A, CCL25, ZNF365, TDP1, TRMT2A, SETDB1, RAI14, ITPA, SMYD1, MFGE8, SEC61A1, CTDSP2, SELENOW, PANK1, LRRC38, SENP3, SPG21, FBXO25, KBTBD4, RELL1, CYP11A1, A3GALT2,
SLC6A1, PDE10A, CUL1

Gene set: r8 part of ventral parvicellular reticular formation
